Disease: developmental and epileptic encephalopathy 4
Species: Rattus norvegicus
Database: Rat Genome Database disease ontology annotations
Description: A developmental and epileptic encephalopathy characterized by onset of tonic seizures in early infancy and severely impaired psychomotor development that has material basis in heterozygous mutation in the STXBP1 gene on chromosome 9q34.1.
Identifier: DOID:0080436
Synonyms: DEE4; early infantile epileptic encephalopathy 4; EIEE4; STXBP1-related disorder
Parent terms: is a early infantile epileptic encephalopathy; is a autosomal dominant disease; is a developmental and epileptic encephalopathy
Evidence codes: ISO sequence orthology

Genes annotated directly (4):
- Zp2 (zona pellucida glycoprotein 2): ISO from ClinVar PMID:25741868
- Mapk8ip3 (mitogen-activated protein kinase 8 interacting protein 3): ISO from ClinVar PMID:25741868
- Cdkl5 (cyclin-dependent kinase-like 5): ISO from ClinVar PMID:25741868
- Stxbp1 (syntaxin binding protein 1): ISO from CTD; ISO from OMIM; ISO from ClinVar PMID:16199547; 2 more
